Cerebral folate deficiency
Homo sapiens, Enrichr library Rare Diseases GeneRIF ARCHS4 Predictions

Set type: genes associated with a disease
Resource: https://www.ncbi.nlm.nih.gov/gene/about-generif

Genes (200):
GNB1, E2F1, NOP9, PPP5C, SRRM2, ATXN2L, SH3GLB2, SPTBN2, PDZD4, FUBP3, DDB1, LRP3, IPO7, RCC2, ABL1, MAZ, HDLBP, LARP1, TRAF7, EEF2, SPINDOC, GCN1, ACACA, KLC2, PLCG1,
GLYR1, PIK3R2, KPNB1, SBF1, SMG5, DHX37, NEURL4, NACC1, DLG4, SLC7A1, RAD23B, HNRNPL, PSMD3, PIP5K1C, UPF1, CLUH, PPFIA3, U2AF2, FAM168A, HYOU1, ABCA2, PRKCSH, TAOK2, LONP1, CLPTM1,
CENPB, MTSS2, INPPL1, CARM1, GPR107, LSM14B, TNPO2, PTBP1, HUWE1, ADGRL1, MPRIP, KDM5C, LMNB2, VARS1, MAPK8IP1, PRR12, SMPD4, NFE2L1, AKT1, KHSRP, UBTF, GSK3A, SREBF2, KIF1A, FAM168B,
EIF3B, HCN2, NCOR2, TRIM28, DAB2IP, PTMS, NCS1, UBQLN4, SLC25A23, ERF, SENP3, NLGN2, CIZ1, YWHAG, PTPN23, MTA1, GANAB, SEC16A, ATP2A2, EIF4G1, DYNLL2, BAG6, CBS, RAI1, SRCAP,
ACAP3, MYBBP1A, LMNB1, BSG, SKI, TRRAP, INTS1, AP2B1, ARF3, ASPNAT, NUMA1, FBXL19, SMARCD1, PPP1R26, PRPF8, ITPK1, CDC42BPB, CAD, NCAPD3, LMTK3, SCRIB, TAF15, BCAR1, CNOT3, MLLT1,
ANKRD52, ZNF768, CDK16, CEP170B, BTBD2, AARS1, TBC1D9B, PCNX3, KCNC3, SLC4A2, SYNGAP1, FKBP4, INCENP, DAG1, ARHGAP35, SLC39A7, ILF3, STRN4, HIRA, AP3D1, SUPT6H, NELFB, MEGF8, FUS, EIF3C,
ZC3H7B, SLC27A4, SRRT, THOP1, LRRC59, PI4KA, CALM3, DYNC1H1, DVL1, ATN1, PRPF19, ADGRB2, RANGAP1, PRRC2A, NACC2, CHD4, MTCL2, CCAR2, PRRC2B, AGAP3, ACIN1, SPTAN1, SCAF1, REPIN1, SNRNP200,
ANAPC2, EEF1A2, CIC, SSRP1, HDGF, DVL3, MINK1, HTT, UBA1, ARHGEF25, ATXN7L3, CHERP, HCFC1, HNRNPUL1, GTF3C1, BLTP2, BRSK1, USP5, SYMPK, GIT1, RNF187, HNRNPUL2, MAP4, IRAK1, FASN
